Organism: Homo sapiens
Source: Harmonizome dataset Sanger Dependency Map Cancer Cell Line Proteomics
Set type: cell line
Association: gene-cell line associations by differential expression of genes across cell lines
Measurement: protein expression by mass spectrometry

Higher abundance (98):
CTPS1, EIF2B3, RBM8A, HNRNPH2, DGKE, YKT6, LEO1, CDC73, CPSF7, TRMT112, DCPH1, TARDBP, NECAB2, GTF2I, TUBB2B, RBBP4, ENO2, QTRT1, BUD31, ENAH, DTNBP1, NLGN1, TUBAL3, DYNC1LI1, PDXP,
GGCT, ELAVL2, PSMB5, PSMG1, ARL2BP, LRRK1, NASP, RTF1, AASDHPPT, PRPS1, CGNL1, TMEM98, SRP14, PQBP1, ACOT7, MED8, CTR9, TRAPPC3, ESPN, CDC34, MVK, PUS7, SZRD1, SCAF4, MSH6,
UBR7, NFIA, ACTR1A, SMYD3, UBA1, KIAA1143, GLCE, STMN2, MSH2, UCHL3, RPA2, PAF1, SF3A2, UBE3A, DCXR, STMN1, ACYP1, DUSP23, LUC7L2, POLD3, IRAK2, NCAPD3, HMGN2, MFAP1, FAF1,
PDS5B, CDK5, PHC2, RBX1, ERI3, SPIN1, CIRBP, C12orf57, HDAC6, RPA3, CKB, POLD2, RTN4RL2, TUBB3, NUDT3, DDX1, UBE2T, PIN1, WDR81, LRRC40, PRKCI, LRRC57, EPB41

Lower abundance (100):
BAG2, LRRFIP2, BACC1, LETM1, TMEM109, STX10, ITSN2, PEX16, MESTP1, ZC3HAV1, NDUFB8, TRUB2, MSRA, NDUFAF7, TIMM17A, FABP5, KHK, CDK5RAP3, YES1, TIMMDC1, VDAC1, CCDC97, BAG3, UFL1, HLTF,
HSP90B1, MTPAP, GTF2H1, ETFA, STXBP3, NUBPL, SLC16A7, ANXA11, GATB, SUPV3L1, TTN, MREG, NUDT12, HSPA9, SSR1, MRPL47, FAM184B, CRELD1, MTERF4, SYNGR2, TAX1BP1, CD276, LGALS3, SGSH, OSBPL6,
MRPS14, SP1, BPIFB2, TMED2, ATP6AP2, DENND2A, GHDC, UQCC1, RBMS1, PNRC1, NR0B1, TMED9, PTPRJ, STAT5B, MCCC2, ESYT1, MUC16, TTC17, ETFB, ZNF229, FGF11, TEX10, LMAN2, TSFM, CFTR,
BAZ2A, JUNB, MTDH, CACUL1, MCAM, STX4, GFAP, OCIAD1, BCKDK, RPS27A, GRPEL1, PLEKHO2, KRT73, PVR, SERPINA10, KRT84, MRPL57, LDAH, DDRGK1, ANO6, GLTP, DENND10, RNF185, GLYCTK, ZFAND3

Gene set: NCI-H1770
cell line derived from Non-Small Cell Lung Carcinoma Metastasis (Cell Model Passports, SIDM00737)
Link: https://cellmodelpassports.sanger.ac.uk/passports/SIDM00737
